congenital muscular dystrophy-dystroglycanopathy type A9
Mus musculus, Alliance of Genome Resources disease annotations

A congenital muscular dystrophy-dystroglycanopathy type A that has material basis in homozygous or compound heterozygous mutation in DAG1 on 3p21.31.

Identifier: DOID:0111232
Synonyms: congenital muscular dystrophy-dystroglycanopathy with brain and eye anomalies type A9; MDDGA9; Muscular Dystrophy-Dystroglycanopathy (congenital with brain and eye anomalies), type A, 9; WALKER-WARBURG SYNDROME OR MUSCLE-EYE BRAIN DISEASE, DAG1-RELATED
Parent terms: is a congenital muscular dystrophy-dystroglycanopathy type A
Evidence codes: IEA electronic annotation

Associated genes (1):
- Dag1 (dystroglycan 1): implicated via orthology, IEA based on DAG1 (Hsa)
